Organism: Homo sapiens
Source: HGNC gene groups

Members (5):
CKB, CKM, CKMT1A, CKMT1B, CKMT2

Gene group: Creatine kinase family (CK)
The enzyme creatine kinase catalyses the reversible transfer of a phosphoryl group from ATP to creatine. There are four distinct creatine kinase isoforms — two cytosolic isoforms (CKM and CKB) and two mitochondrial isoforms (CKMT1 and CKMT2) — all of which are encoded by different genes. The tandemly duplicated genes CKMT1A and CKMT1B encode identical CKMT1 proteins. References: PMID:38896801, PMID:32493980.
Identifier: HGNC group 3534
